TRPC6
Homo sapiens, Harmonizome dataset Pathway Commons Protein-Protein Interactions

transient receptor potential cation channel, subfamily C, member 6. The protein encoded by this gene forms a receptor-activated calcium channel in the cell membrane. The channel is activated by diacylglycerol and is thought to be under the control of a phosphatidylinositol second messenger system. Activation of this channel occurs independently of protein kinase C and is not triggered by low levels of intracellular calcium. Defects in this gene are a cause of focal segmental glomerulosclerosis 2 (FSGS2). [provided by RefSeq, Mar 2009] (NCBI Entrez Gene Database, 7225)

Link: http://www.ncbi.nlm.nih.gov/gene/7225
Set type: interacting protein
Association: protein-protein associations from low-throughput or high-throughput protein-protein interaction data
Measurement: association by data aggregation

Genes (130):
- PYGM (glycogen phosphorylase, muscle associated)
- TNNT2 (troponin T2, cardiac type)
- UNC13B (unc-13 homolog B)
- PRKG1 (protein kinase cGMP-dependent 1)
- TLN1 (talin 1)
- TNNI3 (troponin I3, cardiac type)
- TNNC2 (troponin C2, fast skeletal type)
- SPHK1 (sphingosine kinase 1)
- SNAP25 (synaptosome associated protein 25)
- TNNC1 (troponin C1, slow skeletal and cardiac type)
- TRPC1 (transient receptor potential cation channel subfamily C member 1)
- PRKCZ (protein kinase C zeta)
- MYL2 (myosin light chain 2)
- MYL4 (myosin light chain 4)
- TNNI2 (troponin I2, fast skeletal type)
- ITGB5 (integrin subunit beta 5)
- MYL12B (myosin light chain 12B)
- GNA11 (G protein subunit alpha 11)
- MYBPC3 (myosin binding protein C3)
- PPP3R1 (protein phosphatase 3 regulatory subunit B, alpha)
- NOS3 (nitric oxide synthase 3)
- SLC17A7 (solute carrier family 17 member 7)
- MYH6 (myosin heavy chain 6)
- GNA15 (G protein subunit alpha 15)
- VCL (vinculin)
- CPLX1 (complexin 1)
- PPFIA1 (PPFI scaffold protein A1)
- TNNT3 (troponin T3, fast skeletal type)
- CAMK2G (calcium/calmodulin dependent protein kinase II gamma)
- NEFL (neurofilament light chain)
- GNA14 (G protein subunit alpha 14)
- SORBS3 (sorbin and SH3 domain containing 3)
- NFATC1 (nuclear factor of activated T cells 1)
- ORAI1 (ORAI calcium release-activated calcium modulator 1)
- RNF24 (ring finger protein 24)
- CNGB1 (cyclic nucleotide gated channel subunit beta 1)
- GRIN1 (glutamate ionotropic receptor NMDA type subunit 1)
- RASGRP4 (RAS guanyl releasing protein 4)
- CAMK2D (calcium/calmodulin dependent protein kinase II delta)
- NPHS2 (NPHS2 stomatin family member, podocin)
- SYT1 (synaptotagmin 1)
- NFATC2 (nuclear factor of activated T cells 2)
- CNGA1 (cyclic nucleotide gated channel subunit alpha 1)
- PYGL (glycogen phosphorylase L)
- TPM2 (tropomyosin 2)
- TRPM2 (transient receptor potential cation channel subfamily M member 2)
- FKBP1A (FKBP prolyl isomerase 1A)
- RIMS1 (regulating synaptic membrane exocytosis 1)
- TPM3 (tropomyosin 3)
- PSEN2 (presenilin 2)
- RASGRP1 (RAS guanyl releasing protein 1)
- AKAP9 (A-kinase anchoring protein 9)
- TTN (titin)
- ITPR1 (inositol 1,4,5-trisphosphate receptor type 1)
- ACTN2 (actinin alpha 2)
- MAPK3 (mitogen-activated protein kinase 3)
- MYBPC1 (myosin binding protein C1)
- SYT5 (synaptotagmin 5)
- SORBS1 (sorbin and SH3 domain containing 1)
- NPHS1 (NPHS1 adhesion molecule, nephrin)
- GRIN2D (glutamate ionotropic receptor NMDA type subunit 2D)
- MYL9 (myosin light chain 9)
- TRPC5 (transient receptor potential cation channel subfamily C member 5)
- MYH3 (myosin heavy chain 3)
- DES (desmin)
- RHO (rhodopsin)
- GRIN2A (glutamate ionotropic receptor NMDA type subunit 2A)
- LMOD1 (leiomodin 1)
- TNNT1 (troponin T1, slow skeletal type)
- PRKCA (protein kinase C alpha)
- MYBPC2 (myosin binding protein C2)
- NEB (nebulin)
- PPP3CA (protein phosphatase 3 catalytic subunit alpha)
- PYGB (glycogen phosphorylase B)
- TMOD1 (tropomodulin 1)
- STX1A (syntaxin 1A)
- ITGA1 (integrin subunit alpha 1)
- GNAQ (G protein subunit alpha q)
- MYL6B (myosin light chain 6B)
- NFATC3 (nuclear factor of activated T cells 3)
- MYL1 (myosin light chain 1)
- VAMP2 (vesicle associated membrane protein 2)
- VIM (vimentin)
- CAMK2A (calcium/calmodulin dependent protein kinase II alpha)
- GRIN2C (glutamate ionotropic receptor NMDA type subunit 2C)
- MYL3 (myosin light chain 3)
- GRIN2B (glutamate ionotropic receptor NMDA type subunit 2B)
- ITPR3 (inositol 1,4,5-trisphosphate receptor type 3)
- RASGRF1 (Ras protein specific guanine nucleotide releasing factor 1)
- TPM4 (tropomyosin 4)
- RAB3A (RAB3A, member RAS oncogene family)
- RASGRP2 (RAS guanyl releasing protein 2)
- TSPOAP1 (TSPO associated protein 1)
- PTK2 (protein tyrosine kinase 2)
- PPP3CB (protein phosphatase 3 catalytic subunit beta)
- TNNI1 (troponin I1, slow skeletal type)
- CAMK2B (calcium/calmodulin dependent protein kinase II beta)
- MYH11 (myosin heavy chain 11)
- ACTA2 (actin alpha 2, smooth muscle)
- PLA2G4A (phospholipase A2 group IVA)
- PSEN1 (presenilin 1)
- CALM1 (calmodulin 1)
- PPFIA4 (PPFI scaffold protein A4)
- KIRREL1 (kirre like nephrin family adhesion molecule 1)
- TRPC4 (transient receptor potential cation channel subfamily C member 4)
- PRKCG (protein kinase C gamma)
- MYL6 (myosin light chain 6)
- CALD1 (caldesmon 1)
- STXBP1 (syntaxin binding protein 1)
- PTK2B (protein tyrosine kinase 2 beta)
- MYH8 (myosin heavy chain 8)
- ACTG2 (actin gamma 2, smooth muscle)
- PRKCD (protein kinase C delta)
- SRC (SRC proto-oncogene, non-receptor tyrosine kinase)
- TCAP (titin-cap)
- TRPC3 (transient receptor potential cation channel subfamily C member 3)
- DMD (dystrophin)
- PPFIA3 (PPFI scaffold protein A3)
- ACTN3 (actinin alpha 3)
- PPFIA2 (PPFI scaffold protein A2)
- MAPK1 (mitogen-activated protein kinase 1)
- CSNK1A1 (casein kinase 1 alpha 1)
- DLG4 (discs large MAGUK scaffold protein 4)
- MX1 (MX dynamin like GTPase 1)
- PRKCB (protein kinase C beta)
- RASGRF2 (Ras protein specific guanine nucleotide releasing factor 2)
- PXN (paxillin)
- TPM1 (tropomyosin 1)
- FYN (FYN proto-oncogene, Src family tyrosine kinase)
- TRPC7 (transient receptor potential cation channel subfamily C member 7)
